Organism: Homo sapiens
Source: LncTarD

Positively regulated targets (1):
- NKD2 (NKD inhibitor of Wnt signaling pathway 2): Non-small cell lung cancer, chemoresistance(-);apoptosis process(+); PMID 23741487

Negatively regulated targets (1):
- CTNNB1 (catenin beta 1): Non-small cell lung cancer, chemoresistance(-);apoptosis process(+); PMID 23741487

Regulator (lncRNA or gene): AK126698
